GO term: cellular response to hydrogen sulfide
Species: Rattus norvegicus
Database: Gene Ontology annotations
Description: Any process that results in a change in state or activity of a cell (in terms of movement, secretion, enzyme production, gene expression, etc.) as a result of a hydrogen sulfide stimulus.
Identifier: GO:1904881
Synonyms: cellular response to dihydridosulfur; cellular response to sulfane
Parent terms: is a cellular response to chemical stimulus; is a response to hydrogen sulfide
Aspect: biological process
Evidence codes: IDA direct assay; ISO sequence orthology

Genes annotated directly (3):
- Kdr (kinase insert domain receptor): involved in, ISO
- Pink1 (PTEN induced kinase 1): involved in, IDA PMID:28608965
- Prkn (parkin RBR E3 ubiquitin protein ligase): involved in, IDA PMID:28608965
